Organism: Drosophila melanogaster
Source: Gene Ontology annotations
Aspect: cellular component
Evidence codes: IDA direct assay

Genes annotated directly (2):
- Pof (Painting of fourth): located in, IDA PMID:11353870; IDA PMID:17652514
- tef (teflon): located in, IDA PMID:11139508; IDA PMID:16816414

GO term: autosome
Any chromosome other than a sex chromosome.
Identifier: GO:0030849
Parent terms: is a chromosome
